CSNK1G3 (Homo sapiens): relations recorded in MSigDB transcription factor motif sets

CSNK1G3 has its expression controlled by CDC5L; CEBPG; FOXD3; FOXF2; FOXL1; FOXO1; FOXO4; FOXQ1; LEF1; POU3F2; RUNX2.